# increased Tf body tethering to centromere

Organism: Schizosaccharomyces pombe
Source: PomBase single-locus phenotype annotations

A cellular process phenotype observed in the vegetative growth phase of the life cycle in which nuclear chromatin organization is abnormal, such regions containing transposons (Tf2 elements) are tethered to the centromere to a greater extent than normal.

Genes whose perturbation gives this phenotype (1):
- rtt109 (histone lysine acetyltransferase Rtt109): rtt109delta (deletion, Other) PMID:23084836

Identifier: FYPO:0007271
Synonyms: increased centromere tethering of Tf2 bodies; increased Tf body tethering to centromere during vegetative growth; increased Tf2 body tethering to centromere
Parent terms: is a abnormal chromatin organization during vegetative growth
